Organism: Mus musculus
Source: miEAA, miRBase Seed family mature

microRNAs (1):
mmu-miR-466f-3p

microRNA set: AUACACA
